Organism: Saccharomyces cerevisiae S288C
Source: Saccharomyces Genome Database phenotype annotations

Genes whose perturbation gives this phenotype (1):
- DLD3 (D-lactate dehydrogenase): null, classical genetics, slight decrease in extracellular levels of malate PMID:26774271

Phenotype: chemical compound accumulation: decreased (malate(2-))
Parent terms: is a chemical compound accumulation: decreased
